Organism: Rattus norvegicus
Source: Rat Genome Database disease ontology annotations
Further genes annotated only to more specific terms: 1853
Evidence codes: ISO sequence orthology

Genes annotated directly (2):
- Hnrnpl (heterogeneous nuclear ribonucleoprotein L): susceptibility, ISO PMID:15543619
- Tert (telomerase reverse transcriptase): ameliorates, ISO PMID:26014354

Disease: brain cancer
A central nervous system cancer that is characterized by the growth of abnormal cells in the tissues of the brain.
Identifier: DOID:1319
Synonyms: brain cancers; brain neoplasm, adult; cancer of brain; malignant brain tumour; malignant primary brain neoplasm; malignant primary brain tumor
Parent terms: is a central nervous system cancer; is a Brain Neoplasms
Child terms with annotated genes: brain glioma (31); supratentorial cancer (405); atypical teratoid rhabdoid tumor (4); brain sarcoma (4); high grade glioma (1807); germinoma (44); infratentorial cancer (105); Prostate Cancer/Brain Cancer Susceptibility (1); brain metastasis (2)
